Organism: Homo sapiens
Source: CellMarker 2.0
Tissue: Peripheral blood
Condition: normal

Marker genes (4):
- CD4 (CD4 molecule): company (PMID ); experiment (PMID 35040949)
- IL2RA (interleukin 2 receptor subunit alpha): reported as CD25; company (PMID ); experiment (PMID 35040949)
- CD3: experiment (PMID 35040949)
- ITGA4 (integrin subunit alpha 4): company (PMID )

Cell type: Effector regulatory T(eTreg) cell, Peripheral blood
Papers: Dysregulation of the gene signature of effector regulatory T cells in the early phase of systemic sclerosis. Rheumatology (Oxford, England) 2022 (PMID 35040949)
